Set: Human rhinovirus QCE 2A
Species: Homo sapiens
Database: Enrichr library Virus-Host PPI P-HIPSTer 2020
Set type: human proteins that interact, or are predicted to interact, with a virus or viral protein
Resource: http://phipster.org/

Genes (15):
YWHAE PFAS BAG3 SFN EGFR YWHAZ YWHAG STAT3 YWHAH ARHGEF4 STAT1 GRB2 YWHAB YWHAQ SRC
